# proteasome core complex

Organism: Gallus gallus
Source: Gene Ontology annotations
Aspect: cellular component
Evidence codes: IEA electronic annotation; ISS sequence or structural similarity

A multisubunit barrel shaped endoprotease complex, which is the core of the proteasome complex.

Genes annotated directly (2):
- PSMA1 (proteasome subunit alpha 1): part of, IEA; ISS
- PSMA7 (proteasome subunit alpha 7): part of, IEA; ISS

Genes annotated directly: part of, IEA (11):
- PSMA2 (proteasome subunit alpha 2)
- PSMB7 (proteasome subunit beta 7)
- PSMA3 (proteasome subunit alpha 3)
- PSMB3 (proteasome 20S subunit beta 3)
- A0A8V0XZ67
- PSMB2 (proteasome subunit beta 2)
- PSMB5 (proteasome subunit beta 5)
- PSMB1 (proteasome subunit beta 1)
- PSMA6 (proteasome subunit alpha 6)
- PSMB4 (proteasome subunit beta 4)
- PSMA5 (proteasome subunit alpha 5)

Identifier: GO:0005839
Synonyms: macropain
Parent terms: is a intracellular protein-containing complex; is a catalytic complex; part of proteasome complex
Child terms with annotated genes: proteasome core complex, alpha-subunit complex (7); proteasome core complex, beta-subunit complex (3)
